Organism: Caenorhabditis elegans
Source: WormEnrichr library GO Biological Process AutoRIF
Set type: genes linked to the term through PubMed papers that mention both

Genes (137):
ajm-1, alg-1, apx-1, ark-1, axl-1, B0034.1, bar-1, bed-3, cdc-42, cdf-1, cdh-3, cdk-8, cdt-1, ced-10, ceh-13, ceh-2, ceh-20, cfz-2, cic-1, cki-1, cog-1, cul-4, cwn-1, cwn-2, cye-1,
daf-16, daf-2, ddb-1, dhs-31, dig-1, dpy-22, dsl-1, egl-13, egl-15, egl-17, egl-18, egl-20, egl-26, egl-27, egl-38, egl-43, elt-6, eor-1, eor-2, eri-1, fos-1, gpn-1, him-4, hlh-8, hop-1,
hpl-1, hpl-2, ina-1, lag-1, lag-2, let-19, let-23, let-418, let-60, lig-4, lin-1, lin-11, lin-12, lin-13, lin-14, lin-15A, lin-15B, lin-17, lin-18, lin-2, lin-25, lin-26, lin-28, lin-29, lin-3,
lin-31, lin-35, lin-37, lin-39, lin-44, lin-45, lin-56, lin-61, lin-8, lin-9, lov-1, mab-5, madd-2, mdf-1, mep-1, mes-2, mes-4, mes-6, mig-14, mig-22, mls-1, mom-2, mom-5, mpk-1, mys-2,
ncl-1, nhr-25, nhr-67, pal-1, pat-3, pax-2, pepm-1, pha-4, plx-1, rbr-2, rho-1, sel-11, sel-12, sem-4, sem-5, ser-1, sli-1, smo-1, smp-1, sos-1, sqv-1, sqv-3, sqv-5, sqv-7, sqv-8,
sumv-1, sumv-2, sur-2, sur-6, unc-101, unc-40, unc-53, unc-6, unc-62, unc-71, unc-73, zmp-1

Gene list: vulval development (GO:0040025)
